Cell type: Mature dendritic cell, Liver, Hepatocellular Carcinoma
Species: Homo sapiens
Database: CellMarker 2.0
Cell Ontology: CL:0000841
Papers: Understanding initiation and progression of hepatocellular carcinoma through single cell sequencing. Biochimica et biophysica acta. Reviews on cancer 2022 (PMID 35304295)
Tissue: Liver
Condition: Hepatocellular Carcinoma

Marker genes (6):
- CCL19 (C-C motif chemokine ligand 19): review (PMID 35304295)
- CCL21 (C-C motif chemokine ligand 21): review (PMID 35304295)
- CCR7 (C-C motif chemokine receptor 7): review (PMID 35304295)
- CD80 (CD80 molecule): review (PMID 35304295)
- CD83 (CD83 molecule): review (PMID 35304295)
- LAMP3 (lysosome associated membrane protein 3): review (PMID 35304295)
